Organism: Danio rerio
Source: FishEnrichr library Phenotype GeneRIF
Set type: genes linked to the term through PubMed papers that mention both

Genes (10):
pcdh18b, scinlb, tbx16, soat2, ndr1, bhlha15, scinla, slc2a10, ndr2, pax3a

Gene list: hatching gland cell
